Organism: Homo sapiens
Source: DSigDB
Evidence: text mining of abstracts

Genes named with it (3):
- CXCR1 (C-X-C motif chemokine receptor 1): PMID 20527866, 21588810, 20825173, 21268160, 20954749, 21598972
- GPSM3 (G protein signaling modulator 3): PMID 20386838, 20601981, 20725692, 23237234, 21915429, 20967902
- MAPK3 (mitogen-activated protein kinase 3): PMID 20407018, 24225244, 22237798, 19797620, 24424064

Compound: 1,3-BUTADIENE
